PD143222
Homo sapiens, Probes & Drugs

Targets (4):
- BRD9 (bromodomain containing 9): cellular pActivity 7.82
- ELOB (elongin B): cellular pActivity 7.32
- ELOC (elongin C): cellular pActivity 7.32
- VHL (von Hippel-Lindau tumor suppressor): cellular pActivity 7.55
